Organism: Homo sapiens
Source: DGIdb

Targets (5):
- AR (androgen receptor): DTC
- CYP3A4 (cytochrome P450 family 3 subfamily A member 4): DTC
- EHMT2 (euchromatic histone lysine methyltransferase 2): DTC
- MAPK1 (mitogen-activated protein kinase 1): DTC
- MPHOSPH8 (M-phase phosphoprotein 8): DTC

Compound: TREQUINSIN HYDROCHLORIDE
